Gene list: PMP3
Species: Saccharomyces cerevisiae
Database: Enrichr library PPI Hub Proteins
Set type: proteins that physically interact with the named protein or belong to its complex
Resource: http://amp.pharm.mssm.edu/X2K

Genes (156):
ACB1, ADP1, AGP2, AKR1, ALG11, ALG6, ALO1, APD1, ARF1, ARF3, ARL1, ATG21, ATG27, AUR1, BAP2, BSC6, CAB5, CAN1, CBR1, CCW12, CHO1, CHS1, COT1, CPT1, CTR2,
DAL5, DAP1, DCW1, DFG5, DIP5, DOP1, EHT1, EMC5, EMP47, EMP70, EPT1, ERG11, ERG25, ERG26, ERG27, ERG3, ERG5, ERG7, ERP1, ERP4, ERP5, ERS1, ERV25, ERV41, ESBP6,
EXO70, FAA3, FAT1, FET3, FET5, FMP42, FMP45, FTH1, FTR1, GAP1, GAS1, GIN4, GNP1, GOT1, GPA2, GPT2, GPX2, GTT1, HNM1, HSP30, HXT1, HXT5, HYR1, IML2, ITR1,
KEX1, LEM3, LSB3, LSP1, MDG1, MEP3, MSC3, MSC7, MSS4, MUP1, NDC1, NSG1, NUP1, OLE1, ORM2, OSH7, PDR17, PDR5, PEP1, PHO86, PIS1, PKR1, PLM2, PMC1, PPZ1,
QDR2, RBD2, RDI1, RET3, RIM1, SAC1, SCS7, SDS23, SEC24, SEC4, SEC61, SFK1, SFT2, SHR3, SLC1, SNA3, SNA4, SND3, SNQ2, SNX3, SNX4, SOP4, SPC1, SPC2, SPF1,
SSH1, STB6, SUR2, SVL3, SWP1, TCB3, TGL1, TGL4, TGL5, TPO1, TPO2, TRM1, TSC10, TVP15, UBC7, UIP4, VHS3, VMA6, VPH1, VPS21, WBP1, WSC3, YCK1, YCK2, YCK3,
YOP1, YPT1, YPT31, YPT32, YPT6, YVH1
